Organism: Rattus norvegicus
Source: Gene Ontology annotations
Aspect: biological process
Evidence codes: IBA biological aspect of ancestor; IDA direct assay; IEA electronic annotation; IMP mutant phenotype; ISO sequence orthology; ISS sequence or structural similarity

Genes annotated directly (10):
- Dcn (decorin): acts upstream of or within, ISO
- Adcy10 (adenylate cyclase 10): involved in, IMP PMID:31172217
- Tspo (translocator protein): involved in, IDA PMID:15183124
- Mllt11 (MLLT11, transcription factor 7 cofactor): involved in, ISS; IBA; IEA
- Oga (O-GlcNAcase): involved in, IMP PMID:19139380
- Kdr (kinase insert domain receptor): acts upstream of or within, ISO
- P2rx7 (purinergic receptor P2X 7): acts upstream of or within, ISO
- Parp1 (poly (ADP-ribose) polymerase 1): involved in, IMP PMID:21616968
- Alox12 (arachidonate 12-lipoxygenase, 12S type): involved in, IMP PMID:15564577
- Myoc (myocilin): involved in, ISS; ISO

GO term: positive regulation of mitochondrial depolarization
Any process that activates, maintains or increases the frequency, rate or extent of the change in the membrane potential of the mitochondria from negative to positive.
Identifier: GO:0051901
Synonyms: up regulation of mitochondrial depolarization; up-regulation of mitochondrial depolarization; upregulation of mitochondrial depolarization
Parent terms: is a regulation of mitochondrial depolarization; is a positive regulation of membrane depolarization
Regulates: positively regulates mitochondrial depolarization
